Organism: Homo sapiens
Source: Enrichr library Rummagene transcription factors
Set type: gene sets mined from supplementary tables of open-access papers
Resource: https://rummagene.com/

Genes (35):
- ANTXR1 (ANTXR cell adhesion molecule 1)
- ATP2C1 (ATPase secretory pathway Ca2+ transporting 1)
- B3GALNT2 (beta-1,3-N-acetylgalactosaminyltransferase 2)
- B4GALT1 (beta-1,4-galactosyltransferase 1)
- BAG2 (BAG cochaperone 2)
- CACNB2 (calcium voltage-gated channel auxiliary subunit beta 2)
- CARS1 (cysteinyl-tRNA synthetase 1)
- CCT3 (chaperonin containing TCP1 subunit 3)
- CCT6A (chaperonin containing TCP1 subunit 6A)
- CCT7 (chaperonin containing TCP1 subunit 7)
- CCT8 (chaperonin containing TCP1 subunit 8)
- CDC73 (cell division cycle 73)
- CLIC4 (CLIC family member 4)
- GOT1 (glutamic-oxaloacetic transaminase 1)
- GTF3C3 (general transcription factor IIIC subunit 3)
- HSPA4 (heat shock protein family A (Hsp70) member 4)
- HSPA8 (heat shock protein family A (Hsp70) member 8)
- HSPB1 (heat shock protein family B (small) member 1)
- ITGB1BP1 (integrin subunit beta 1 binding protein 1)
- KIF21A (kinesin family member 21A)
- KPNA1 (karyopherin subunit alpha 1)
- LRRC59 (leucine rich repeat containing 59)
- MBD4 (methyl-CpG binding domain 4, DNA glycosylase)
- MRPL44 (mitochondrial ribosomal protein L44)
- MTDH (metadherin)
- PLA2G6 (phospholipase A2 group VI)
- PMPCA (peptidase, mitochondrial processing subunit alpha)
- PPME1 (protein phosphatase methylesterase 1)
- SRP68 (signal recognition particle 68)
- ST7L (suppression of tumorigenicity 7 like)
- TCP1 (t-complex 1)
- TIAL1 (TIA1 cytotoxic granule associated RNA binding protein like 1)
- TIMM21 (translocase of inner mitochondrial membrane 21)
- TSLIG3A (tRNA splicing ligase complex subunit 3A)
- ZNF451 (zinc finger protein 451)

Set: PMC9136613-mmc2.xlsx-Supplementary Table S1C-Supplementary Table S1C PRECOG Survival Score For HSF1 Targets In The OS Dataset GSE21257 HSF1
Study: PMC9136613, GSE21257
